negative regulation of complement activation, alternative pathway
Sus scrofa, Gene Ontology annotations

Any process that stops, prevents, or reduces the frequency, rate or extent of complement activation by the alternative pathway.

Identifier: GO:0045957
Synonyms: down regulation of complement activation, alternative pathway; down-regulation of complement activation, alternative pathway; downregulation of complement activation, alternative pathway; negative regulation of complement cascade, alternative pathway
Parent terms: is a regulation of complement activation, alternative pathway; is a negative regulation of innate immune response; is a negative regulation of complement activation
Regulates: negatively regulates complement activation, alternative pathway
Aspect: biological process
Evidence codes: IDA direct assay

Genes annotated directly (1):
- CD46 (CD46 molecule): involved in, IDA PMID:9029106
